# Biliary cell, Bile duct

Organism: Mus musculus
Source: CellMarker 2.0
Tissue: Bile duct
Condition: normal

Marker genes (5):
- Hnf1ß: experiment (PMID 31080134)
- Krt19 (keratin 19): experiment (PMID 31080134)
- Prom1 (prominin 1): reported as CD133; experiment (PMID 31080134)
- Sox9 (SRY (sex determining region Y)-box 9): experiment (PMID 31080134)
- St14 (suppression of tumorigenicity 14 (colon carcinoma)): experiment (PMID 31080134)

Papers: Single-Cell Analysis of the Liver Epithelium Reveals Dynamic Heterogeneity and an Essential Role for YAP in Homeostasis and Regeneration. Cell stem cell 2019 (PMID 31080134)
